Compound: N-(4-CARBOXYMETHENE)PHENYLPYRROLE
Species: Homo sapiens
Database: DGIdb

Targets (13):
- CTDSP1 (CTD small phosphatase 1): DTC
- WRN (WRN RecQ like helicase): DTC
- POLK (DNA polymerase kappa): DTC
- BAZ2B (bromodomain adjacent to zinc finger domain 2B): DTC
- GRK2 (G protein-coupled receptor kinase 2): DTC
- POLB (DNA polymerase beta): DTC
- POLI (DNA polymerase iota): DTC
- CBX1 (chromobox 1): DTC
- KDM4A (lysine demethylase 4A): DTC
- CASP6 (caspase 6): DTC
- NSD2 (nuclear receptor binding SET domain protein 2): DTC
- EHMT2 (euchromatic histone lysine methyltransferase 2): DTC
- POLH (DNA polymerase eta): DTC
